NR2F1 (nuclear receptor subfamily 2 group F member 1)
Homo sapiens, ChIP-Atlas target genes

Method: ChIP-seq peaks within 1 kb of the transcription start site, averaged over public experiments; at most 1,000 genes are listed

Genes ranked by mean peak score (1000):
GFER, RBKS, BABAM2, DUS1L, SLC45A4, TBC1D22A, SKIC2, NELFE, TRMT2A, RANBP1, ATP11A, HUS1, SMARCD2, TOMM40, USP37, CNOT9, SNRPA, ACTMAP, MPV17L2, BAZ1B, UPF3A, NR2C1, TAF6L, ZGPAT, ARFRP1,
MRPS28, CYP4V2, U2SURP, FASTKD1, SGTA, PAK4, WDR7, SRCAP, LOC730183, SDHAF1, ATP5MC3, TMEM9, SCAP, SZT2, MED8, ALKBH7, PRR3, GNL1, NOL7, ITFG2, SKIDA1, GMNN, MRPS30, COQ7, INTS4,
SEC24C, ZNF219, PMPCB, STK11, TMED10, SFXN4, TTI1, RPRD1B, NEK2, CCDC59, ZSWIM3, ACOT8, CCDC71, MRPL4, CNOT2, TRIP12, FBXO36, NCLN, CCDC146, NSUN5, CHAF1A, SMPD1, NDUFS6, RPS8, YIF1B,
EEF1B2, UROS, BCCIP, GSDMD, PDE8A, SHPRH, SWI5, GOLGA2, ARNT, NDUFS1, GPATCH8, ASXL1, ANKRD28, IQUB, PDE4C, PTP4A2, P2RX6, TSLIG2, ZNF44, SLC11A2, GATD3B, GATD3, RPS14, CYB5R4, ACP4,
APOB, CAPS2, KMT5A, SMARCA5, RELT, TECPR1, UBE2M, SELENOI, ADGRF3, ZBTB40, TWF2, ZNF446, ACBD3, COXFA4, BSDC1, TRAPPC10, CCDC174, IST1, HSPE1-MOB4, HSPE1, HSPD1, EHMT1, PAM16, GPR108, MFSD8,
ABHD18, ACSL1, NEURL2, CTSA, DNM1, CIZ1, ARMH3, PHF10, SLC25A6, CAND1, SHC1, CKS1B, SIK3, ITPK1, REXO4, SH2B1, PCNA, CDS2, PNISR, RGP1, GBA2, WDR12, CARF, BOLA3, PPIL2,
WTAP, SOD2, TIMCC, TAF2, PPCDC, ELOVL6, TMEM248, SCAMP4, ADAT3, FCHO2, PPP1R12B, SIPA1, HACL2, UQCC6, MBD6, PUS1, PCGF3, PRPF4, CDC26, SEPTIN1, RFC5, HIKESHI, SMIM12, VPS54, TBP,
SERPINB9, TPRA1, POLD1, PSMB1, RIMOC1, ZSWIM1, SHFL, C16orf86, SDHB, LRRC61, ACTR3C, IBTK, DNAJC27, UBR4, PPM1H, TOMM70, LNP1, RFX1, CFAP69, TBC1D30, GNS, POLRMT, CHKB, ESRRA, RBM7,
C11orf71, PRIM1, ZNF438, ZCWPW2, AZI2, BLTP3B, SMIM20, MAFG, NR2C2, ARHGAP45, VWA7, PJA2, AP5S1, FBXO30, STOML2, CHCHD1, TIMMDC1, TMCO6, PRKACA, HPN, PRPF40A, CSNK1A1, PRDM10, RPL27, NUDT15,
AGPS, AIFM2, CLUH, ZNF513, NYAP1, DUSP9, SOAT2, PYM1, CCNT2, ZNF764, ISG20, NDUFA2, IK, CYP1A1, SERPINE1, NDUFS7, CDK11A, PGLS, PMS2, AIMP2, NR2F6, BIRC7, WDR11, RPS6KA1, INTS9,
HMBOX1, MACROH2A1, DISP1, ATAT1, MOV10L1, PARL, B4GALT3, MBTPS1, CASD1, CCN2, ECSIT, ARL6IP6, RBM6, STX18, RASSF7, LMNTD2, RGS3, DPP9, ZFHX3, IQANK1, SACK1H, SMG6, GSTO1, PKM, PRICKLE4,
FRS3, AK4, NBPF15, SEPTIN2, HDLBP, STT3B, RABEP2, COMMD3-BMI1, COMMD3, NAA50, ATP6V1A, FBLN1, HNMT, CRNKL1, CFAP61, CCDC43, CCRL2, SLC26A1, DNAJB5, RPL34, GANAB, PRMT1, CLK3, SEC61B, ALG2,
GRK2, DNAJC11, SYF2, CRKL, RMND5A, MIEN1, SYNGR4, ZNF746, BCL2L13, DDIT4, ZNF512B, RPS3A, TOGARAM1, KLHL28, IL11RA, N4BP2, ATG10, LYSMD4, DMAP1, MRPL24, OGDH, EXOC3L4, ADGRA2, SP2, MSANTD4,
MINDY2, SETX, DNAJB1, FKBP5, WFIKKN1, MED9, RNF121, LOC100133315, HDAC7, LARS1, THUMPD3, TELO2, USP16, PHF14, SLC33A2, ZNF165, SLC25A4, ACACA, LMBRD1, GOT1, C1orf174, RPL32, MYADM, EPM2A, CATSPER4,
SUCLG1, AGT, EXOSC4, COQ5, CHD9, TRNP1, MOGAT3, SAP18, OLFML1, GPR107, GBE1, GM2A, MYL12A, MICOS10-NBL1, MICOS10, SPHK1, ENO3, COX7A2, HINT2, CPPED1, GOLGA4, MDM2, ASAH1, MRPL2, KLC4,
MRPS33, KIF21B, IFIT3, CCDC42, TMEM107, FADS3, ZNF747, AP1B1, ECPAS, ZC2HC1C, ACYP1, SIKE1, SMYD5, INTS7, DTL, TRMT61B, EBAG9, ACADM, SLC25A19, MRPS17, B4GALT4, OXA1L, ZNF576, IRGQ, ADCK1,
C8A, ABHD2, DNAAF2, RNF20, YAE1, PAN2, NACC2, COX6C, MAF, CCDC6, SCNM1, LYSMD1, TBCD, HEXA, TRAPPC14, FAHD2A, PCTP, ABRACL, MRS2, LCAT, TSPAN18, HNRNPH1, VTN, AKIRIN1, FAM185A,
PDSS2, TLN1, AFF1, ZNF263, FAM13A, CMSS1, N4BP2L1, POLD3, DNMT3A, RIT1, ACY1, MYO18A, ATG2A, CREB3, UMAD1, ZC3H11A, VRK2, CRABP2, PCK1, FXR1, RIN1, INTS10, ARL6IP1, IKZF4, CSTB,
SCAND1, TMEM181, PPIP5K2, GIN1, SERPINB1, AMBP, ECH1, AK2, RBM15, PEX2, PRELID3B, SRRD, HPS4, KCNAB2, DLEU7, MAP2K7, ZNF397, DDA1, TYROBP, EXD1, CHP1, PEX16, CZIB, PACSIN2, LCK,
FILIP1L, CDKN2D, DYNLT4, NCOA4, GPSM1, COG7, MRPS15, OGFR, TMEM120A, PDE12, C9orf85, ABHD17B, RBM18, MRRF, RANBP17, PHACTR2, F2, PCCA, C3, FRA10AC1, PPP1R11, DLC1, PCYT2, TMEM186, PMM2,
GIPR, ATF7IP, COQ10A, FNDC3A, NODAL, BCAP29, TMA7, CCDC51, FLOT1, TCIRG1, SLIRP, ALKBH1, UMPS, ASB1, BTBD19, IDH1, SNRPF, ACP5, HSD17B8, AP1M1, CCDC120, PPP6R3, ERI3, TIMM13, BLOC1S5,
OTULIN, DYNC1I1, C1GALT1, CCNT1, MTMR3, KBTBD2, ARPP19, CLSPN, BMP1, TMEM53, ARMH1, TTYH2, MELTF, ZNF785, YARS2, GPCPD1, TPM3, ZNF76, TPCN1, DRC10, VTA1, NMBR, YPEL3, RMDN1, SERPING1,
CEP135, MLST8, RNF26, ETFA, ORMDL3, NIBAN1, CHST2, DERL1, LRPPRC, PGF, KLC2, PRTG, RUNX1T1, HINT3, DIP2A, WDR81, FAAP24, CEP89, CHMP4B, NAGLU, ARCN1, PPP1R15B, RNASEH1, LMOD3, HYOU1,
MRGPRX3, SLC20A1, YJU2B, CDC25A, TRAF4, UBC, MANEA, LOC105376731, HTRA2, BZW2, ATRN, HIC2, ETFDH, C4orf46, XKR7, RAB11B, CREBRF, AP5Z1, DNAJA2, MTIF2, DARS1, HPCAL1, BRPF3, NUP62CL, DNAAF6,
PDSS1, MGAT1, KATNBL1, CCNC, LAMTOR5, WDR89, DUS4L-BCAP29, DUS4L, COG5, ZNF225, ZNF268, PHF12, PGM1, VPS26B, NCAPD3, MPHOSPH8, KIF19, ACAA2, SAMD1, L3HYPDH, RGPD5, SORBS3, LYL1, MECOM, CIB2,
PPM1B, SCAF1, PNN, UQCRC1, PKIG, KAZALD1, NQO1, SLC25A36, FGGY, MIIP, MAT2B, VAMP5, PSMD9, HPD, SYNGR1, MAP1LC3B2, SND1, ADSS1, NDUFA6, RGPD8, CD63, NDUFAF6, SYPL1, DCK, SLFN14,
TPR, ODR4, CHPT1, GCH1, CHCHD3, C6orf136, BORCS5, AIM2, RGPD6, PIKFYVE, PKP4, KIF26A, CRTC2, C6orf89, DUSP3, SLAIN2, DENND4B, CX3CL1, KDM3A, ANKRD10, INO80, OSCAR, NDUFA3, NF2, NUCKS1,
FAABTP, AFG1L, NEFH, ICAM3, USP3, SNX32, CYBA, SULF2, SBK3, AHCY, TIGD4, ARFIP1, PLD6, ERO1B, RGL1, MIER3, CTSZ, NPAS4, RBM19, GBF1, CROCC, AKR1B1, SBNO2, DIMT1, NFXL1,
ERCC1, SULF1, MBD2, LRP6, ADGRA1, SUSD6, TXN, YEATS4, ZNF529, ZCCHC17, SNRNP40, EXOC2, SHF, MIEF1, IQSEC3, EIF2AK3, HOXC10, DZIP3, CIP2A, TMEM101, POLDIP3, NDUFV1, CASP9, IDI1, SERTAD1,
ALDH3A2, SYVN1, SEC14L6, BIRC2, HIC1, CAMTA2, CACYBP, TXNDC11, GCDH, SHBG, PABPN1, SIRT5, AOPEP, ICE1, SYNGR3, ZBTB37, TMEM161B, SDHD, LIN54, TTYH3, SUN2, SENP1, PFKM, LCLAT1, HORMAD2,
GLTPD2, AASS, SPATA1, GNG5, IFNGR1, MYL12B, IQCE, AGMAT, SUPT20H, CORO7-PAM16, CORO7, SFXN5, MTRR, FASTKD3, ABCA2, UPP1, NAV2, CFAP20DC, MS4A6A, TIMM50, HRG, NIPAL2, CSRP1, PBK, PACRGL,
ST3GAL5, RNF208, EMC4, GRAP2, MFAP3L, COG2, DAND5, KDM2A, CLIP1, BCAT1, PFN1, ANXA4, SP5, CYP19A1, ISCA1, MOCS1, PTK2B, ORAI3, MST1, SPACA6, RHBDD3, EWSR1, BCL7B, MTRFR, ARHGEF16,
HSP90AB1, PSD, SCGB1C1, SANBR, ZNF181, OTUD7B, APOA5, MGST2, ZHX3, RBBP5, WARS2, SNX17, EIF2B4, LANCL1, CPS1, M6PR, KLRG1, PNOC, TECR, MAPK8, RAB3D, GRK6, CELSR3, ZBTB45, CD46,
HOMEZ, DLGAP5, DYNC2I2, BRD2, GRINA, TIAL1, SETD2, LGI4, HEATR5A, GPN3, FAM216A, ZNF318, FBXL15, ABHD14B, NEDD1, ZNF408, ARHGAP1, RHBDD1, RAB7A, UFD1, CDC45, DCBLD1, CDC14B, PRAP1, TCP1,
MRPL18, POMGNT1, QDPR, SPATA33, TBX6, PARP2, INTS5, GATAD2A, TF, PEX11B, ACBD4, PHB2, GOLT1A, TEFM, GCNT2, NAPG, POFUT2, MXRA8, ST6GALNAC6, ATP5MC2, MRPS2, PIERCE1, SUCLG2, TCTA, RHOA,
FBXL19, NOP16, HIGD2A, ZFP91, SLC41A2, LPXN, AGFG2, UTRN, TCF7, SH3BGR, LCA5L, MAP2K3, ZBTB17, DSC2, STARD5, TPGS1, BANP, GAPVD1, ELMO3, RAB11FIP2, ZNF141, FDXR, CS, SLC22A31, RRN3,
PRDM14, ZNF214, NLRP14, ZNHIT1, UGGT1, PLOD3, ZNF274, VPREB1, ATP10D, THOC2, EMC8, COX4I1, ACTN3, ZNF414, PRR7, AAK1, UQCR11, NAA38, COLQ, IER3, MON1A, CRIP1, ANAPC15, NDUFS4, GRPEL1,
WRAP53, TP53, STN1, RBM17, PYURF, PIGY, HERC3, GPANK1, STYXL1, RNF220, EIF2S1, ATP6V1D, POLD4, CDC42EP3, APOC1, CREB3L3, ALX4, PLEC, GCNT1, ZNRF1, AASDH, PDE2A, DYRK1B, ZBTB20, ZNF875,
VPS26C, WDR90, ERGIC3, BCAR3, MOB4, ZNF124, KLHL30, LAPTM4A, PNKD, COX5A, PIGO, ZBTB48, WDR86, TATDN1, NDUFB9, DIRAS1, PHTF1, IFNAR1, LIN28A, CDKN2AIP, MED26, FBLIM1, SLC25A10, VOPP1, OR9Q1,
LINS1, ASB7, TPD52L2, PHLDB1, TXNDC15, FAM168B, HECTD4, GC, PHF7, TRPM1, KIF6, RAD9A, PANK2, EMSY, TEAD3, CREBZF, MTG1, ARIH2, NBPF12, BHLHA15, SKIL, KIF13B, MAPK3, STARD6, C18orf54
